# long limbs

Organism: Mus musculus
Source: Mouse Genome Informatics, Mammalian Phenotype annotations of single-gene genotypes

increased average length of the extremities

Genes whose perturbation gives this phenotype (2):
- Fgfr3 (fibroblast growth factor receptor 3): Fgfr3<tm2Schl>/Fgfr3<tm2Schl> PMID:17360456
- Prrx1 (paired related homeobox 1): Prrx1<tm1Bhr>/Prrx1<tm1Bhr> PMID:18198333

Identifier: MP:0000548
Synonyms: increased limb length
Parent terms: is a abnormal limb morphology
